# Lobule II, molecular layer

Organism: Mus musculus
Source: Enrichr library Allen Brain Atlas
Set type: genes expressed above or below the brain average in a brain structure
Resource: http://www.brain-map.org/

Up-regulated or higher (301):
Slc35c1, Zdhhc14, Kitl, Slc1a6, Ccdc180, Tph2, Ptpn13, Lrrc43, C20ORF96, Efhb, Dsg2, Erc1, Phc2, Acsbg1, Heatr5a, C9ORF117, Cep76, Bhlhe23, Fam78b, Klk4, Ttll9, Ptprm, Ablim1, Lhpp, Dnhd1,
Slc4a4, Fam107a, Tnfsf8, Timp4, Taf9b, Spag16, Itga3, Or51i2, Gdf10, Csrp2, Plxdc1, Dusp10, Aph1b, Arhgap5, Ugt2a2, Gjd4, Dap, Rnf19b, Rarres2, A2m, Pappa2, Slc2a2, Fgf7, Gng13, Fam117a,
Zic2, Prkg2, Slc22a4, Opn3, C22ORF23, Itpripl2, Ttc12, Lgi4, Ltbp2, Il16, Ptch1, Icmt, Naa16, Polr3k, C6ORF118, Lgr4, Mapk15, Catsper1, Chd7, Ccl28, Lrrc23, Gpr180, Slc25a18, C1ORF21, Heca,
Card6, Cep72, Ccdc17, Metrn, Cbfb, Cyth3, Gpr55, Ak7, Chst8, Hunk, Acaa2, Mrgprg, Ubxn10, Tmem204, Slc41a3, Odad1, Gprc5c, Tfcp2l1, Hipk2, Cr2, Or10s1, Ttc16, Paqr6, Smad9, Drc11,
Exph5, Nkain4, Trim40, Helt, Nat8b-ps, Atp2a3, Frmpd2, Pigc, Crip3, Psd2, Lfng, Neurod1, Hif3a, Mybph, Mmp24, Vim, Dbh, Als2, Ptprz1, B3galnt2, Chml, Alpk2, Ttll8, Grid2, Gpr63,
Naaa, Zfp219, Lrrc46, B3gnt5, Zic1, Pde5a, Reln, Styxl2, Myorg, Dlec1, Ift70b, Ebf2, Ptprr, Spag8, Grm4, Srl, Cxcl14, Lrrc36, Htr1b, Nexn, Capsl, Slc35d2, Rag2, Pcp2, Prex2,
Pygl, Pcsk6, Cdc42ep4, Dcaf6, Slc2a1, Dnali1, Wdr54, Foxa2, Cxcr1, Hbegf, Lrig1, Ddx3y, Mrpl9, Pltp, Nfkbil1, Cbln1, En2, Aff1, Cdhr4, Astn2, Selenon, C2ORF54, Saxo4, Ccl1, Dnajc3,
Rnh1, Kcng2, Tst, Ccdc28b, Dcdc5, Cbln3, Calhm2, C3ORF58, Sec31b, Sema3b, C1ORF192, Prdm16, Or9a2, Spint1, Wnt3, Wiz, Appl2, Chn2, S100a13, Arhgap31, Dytn, Dao, Prpf38b, Cep295nl, Lcat,
Dll4, Grm1, Ttll5, Hopx, Zkscan14, Coro2b, Btg1, Mex3c, Trpc3, Lrch1, Parp4, Aqp4, Rfx4, Slc9a3, Rdh11, Prkg1, Ppil6, Tekt1, Grin2c, Stk17b, Tmem212, Bmp1, Ntn1, Stk36, ZNF780B,
Odf2, Pdp2, Itgb1bp1, Ttc21a, Pepd, Col18a1, Nrg3, Spata18, Foxk2, Cfap100, Cdh15, Tmem41a, Foxj1, Wdr38, Wdpcp, Ffar2, Spry3, Pax6, ZNF799, LOC100507656, Mtus1, Dipk1c, Gria4, Tjp2, Homer3,
Foxp4, Casq2, Rhcg, Nek11, Mos, Hsd11b1, Dbi, Vwa3a, Nwd1, Slain2, C1ORF189, Itga8, C15ORF26, Mpzl1, Adgrg6, Cxcr4, Armc2, Myo7a, Them4, Tmem47, Uap1l1, Kit, Fem1c, Acot2, Rhod,
Npas3, Tm4sf1, Ttll10, Syne1, Snrk, Rtp2, Pdcl, Tex261, Slc20a2, Pkp3, Fam107b, Ceacam1, Mis18bp1, KIAA1377, Clcnkb, Kdm2b, Ca9, Or10c1, Fshr, Hepacam, Enkur, Slc24a5, Ccdc78, Lhx1, Arap1,
Corin

Down-regulated or lower (300):
Htr2a, Mbl2, Sumo1, Tfpt, Apc, Sh3bp1, Oma1, Lancl2, Cryz, Angel2, Entpd1, N4bp2l1, Arhgdia, Grpr, Derl2, Cbr1, Aldh1b1, Ulk3, Il27, Imp3, Ttc3, Poc1a, Cxcl17, Galnt11, Tyk2,
Eif3a, Tdrd3, Sorcs2, Ppfia3, Tex28, Ezh1, Rcc1, Yipf4, Atg4a, Kash5, Ascc2, Terf1, Rhob, Mybbp1a, Sec61a2, Arpc1a, Rgs7, Hsd17b13, Nmt2, Nsun2, Sh3bp5l, Dnajc21, Metap1d, Sgk2, Dus1l,
Vill, Usp37, Fbxo45, Prr5, Tbcb, Myh4, Pfdn1, KIAA0895, Fscn2, Slf1, Pip, Dok3, Leprot, Ankrd11, Nt5dc2, Fbxo32, Atxn7l3b, Clta, G3bp2, Efhd2, Rab27b, Mgst1, Mid1, Dcxr, Skp1,
Ndufs6, Tceal9, Pak3, Rbck1, Tor1aip2, Tor1b, Il18bp, Slc12a9, Tcl1, Rab27a, Gmfb, Nr4a2, Omg, Zfpl1, Dkk2, Scly, Slc30a9, Rpl13a, Rimbp2, Slc1a1, Upp2, Nfyb, Vps37a, Mageb16, Polr3f,
Bhlha15, Nudt15, Bax, Ddi2, Tgfbrap1, Bckdk, Myl6b, Guk1, Atl1, Eif4ebp2, Adat1, Olfml2b, Comt, Dbnl, Gkn1, Myh11, Gabrb3, C19ORF24, Pafah1b2, Appbp2, Sfxn2, Klhl21, Lta4h, Hgfac, Lime1,
Ndn, Yme1l1, St7, Eid3, Olah, Amotl1, Asphd2, Septin14, Heatr1, Flywch1, Stxbp6, Vta1, Ap2m1, Zfyve1, Hook2, Necab2, Npas4, Dnajc8, Tnpo3, Tbc1d14, Mcee, Pfn2, Bpgm, Hdac5, Pllp,
Eefsec, Pcgf6, Zfp366, Nudt1, Thbs3, Get3, Mtmr6, UGT1A3, Exosc5, Ptf1a, C1ORF123, Caskin2, Nat8l, Homer2, Pole3, Arl5a, Arhgef1, Aco1, B4galt3, Mrpl14, Ccdc136, Gstm3, Sytl5, Fam171b, Eif2ak1,
Entpd7, Aspdh, Psma7, Ugp2, Cd96, Csk, Mfap2, Csnk1g2, Galns, Fbrs, Nxnl1, Brd8, Gabrg3, Cwf19l1, Enah, Tmem125, C10ORF35, Phf23, L2hgdh, Bid, Tipin, Eif6, Slc25a12, Rps15, Ap4b1,
Rccd1, Hhipl1, Nucb2, Riok2, Ctnnbip1, Bspry, C11ORF24, Vps37c, Lmo7, Syt5, Nol12, Ccs, Cd5, Psmd10, Carhsp1, Csnk1e, Fuca2, Plekha1, Stmn4, Smc5, Nle1, Wdr91, Lig1, OR8H1, Acbd6,
Lingo1, Gart, Nol3, Ube2v1, Bcl2l2, Rexo2, Grin2b, Ap2s1, Plec, Map3k11, Fam110a, Mettl14, Phka2, Wdr47, Smurf1, Ep400, Btrc, Sart3, Ccdc22, Zswim6, Pfdn2, Pla2g15, Erlin1, Slc9a1, Carm1,
Arhgap24, Crem, Gal3st1, Ppm1e, Sirt3, Nudt9, F10, Prickle2, Fgl1, Rnaseh2b, Bin1, Syn1, Dhcr7, Insyn2a, Pcyox1, Ebp, Kifc1, F2, Fbxo2, Hes5, Ddhd1, Ccdc82, Castor1, Pip4p1, Vps53,
Xpo7, Trh, Pou2f2, Rbm19, Cdk19, Dhrs1, Ppip5k2, C1ORF54, Tuba1b, Sdhaf2, Rsph6a, Pkn1, Hnf4a, Nars2, Wdr12, Akap1, Avpi1, Rin2, Gga2, Amacr, Fam98c, Atg16l2, Unc45a, Klhdc8a, Grhpr
